Organism: Homo sapiens
Source: Harmonizome dataset GeneRIF Biological Term Annotations
Set type: biological term
Association: gene-biological term associations from literature-supported statements describing functions of genes
Measurement: association by literature curation

Genes (12):
RASA1, ARHGAP5, MARK1, RND3, RND1, PTK6, ARHGAP35, ABL1, RHOD, BCR, GRB2, ARHGEF12

Gene list: p190
